Organism: Homo sapiens
Source: Enrichr library Rare Diseases AutoRIF ARCHS4 Predictions
Set type: genes associated with a disease
Resource: https://amp.pharm.mssm.edu/geneshot/

Genes (200):
NDST1, ARHGAP23, RP5-1187M17.10, COL5A2, CLIP3, FKBP9, PHLDB1, DAAM2, GPRC5B, MTSS2, B3GAT1, APLP1, CKAP4, NFIX, STX1B, COL6A1, ARHGEF25, FSTL1, LRP1, MXRA8, SLC25A23, ATP1A3, PLEKHB1, CTIF, ATP1B2,
COL16A1, PAQR6, PAMR1, BCL2L2, PDGFRB, AHCYL1, ATN1, SLC12A5, RIMS4, ZNF358, SPARC, NEO1, SLIT3, ITGBL1, NFASC, PCOLCE, ITM2C, KIF1B, SASH1, ZC3H7B, CD248, MXRA7, KIF5A, GPC1, GDI1,
CADM4, ITGB5, CNTNAP1, MAP4, HCN2, ADAMTS2, SERPINH1, DKK3, PLPP3, MRGPRF, BRSK1, PALM, LAMC1, CALD1, ADORA1, TIMP2, THY1, MTURN, CDC42BPB, ABCA2, LOX, ADGRB2, KIF1A, SLC4A11, ARHGEF17,
CCDC80, SH3PXD2B, LPAR1, SPTBN4, MAPK4, PCDH18, SDC3, MMP2, MAP1A, HS6ST1, DAB2IP, EPB41L2, CACNG7, AK5, CA11, CAMK2A, SYN1, PNMA8B, MGARP, PACSIN1, PIP5K1C, DLG4, RAB11FIP5, SLC1A2, QKI,
MRC2, CLMP, EFEMP2, FAM131B, TPPP, CHN1, LCNL1, NACC2, NDRG2, ARHGAP21, FBN1, BACE1, CHST1, COL12A1, TUBB4A, PKD1, CD81, TWIST2, SCN8A, KCNJ9, NLGN2, AJAP1, TLN2, FKBP10, EPB41L1,
DNAJB2, SPTAN1, LGI3, PSD3, NFATC4, NCS1, SYN2, FERMT2, KCNJ10, NRXN2, CDH11, SEPTIN11, PHYHIP, MEGF8, PRRT2, ZCCHC24, SPOCK1, OLFM2, HTRA1, PARVA, PRRX1, CERCAM, CLIP2, LRIG1, NBL1,
ADGRL1, SH3PXD2A, EMILIN1, GABBR1, DDR2, ARHGEF4, LAMB2, THRA, ASPNAT, PLEKHH1, SLC22A17, RPS6KA2, COL6A3, FAM168A, FMNL2, PTGDS, GNAO1, DNM1, LARP6, CADM3, RUSC2, MRAS, TMEM47, NCDN, DYNC1LI2,
PCDHGC3, VASN, ADGRA2, MYOC, SLC17A7, ARNT2, CLIC4, TEF, FAIM2, APP, LYNX1, WASF3, KCNQ2, RIMS3, SEPTIN4, PTK7, KIRREL1, LAMB1, PDZD4, COL8A2, JCAD, MAPK8IP1, PLEKHG5, GRIN1, COL1A1

Gene list: Muenke Syndrome
